Disease: West syndrome
Species: Mus musculus
Database: Rat Genome Database disease ontology annotations
Description: An infancy electroclinical syndrome that is characterized by infantile spasms, hypsarrhythmia on electroencephalogram and intellectual disability.
Identifier: DOID:0050562
Synonyms: Cryptogenic Infantile Spasm; cryptogenic infantile spasms; Cryptogenic West Syndrome; Hypsarrhythmia; hypsarrhythmias; Infantile Spasm
Parent terms: is a infancy electroclinical syndrome; is a generalized epilepsy
Child terms with annotated genes: Norrie disease (3); PEHO syndrome (3)
Evidence codes: IMP mutant phenotype; ISO sequence orthology

Genes annotated directly (71):
- Abat (4-aminobutyrate aminotransferase): treatment, ISO PMID:24321005
- Acsl4 (acyl-CoA synthetase long-chain family member 4): ISO from ClinVar PMID:25741868
- Afg2a (AFG2 AAA ATPase homolog A): ISO from ClinVar PMID:25741868
- Afg3l2 (AFG3-like AAA ATPase 2): ISO from ClinVar PMID:25741868
- Aldh7a1 (aldehyde dehydrogenase family 7, member A1): ISO from ClinVar PMID:25741868
- Arx (aristaless related homeobox): IMP PMID:19439424
- Atp1a3 (ATPase, Na+/K+ transporting, alpha 3 polypeptide): ISO from ClinVar PMID:14499619
- Atp5po (ATP synthase peripheral stalk subunit OSCP): ISO from ClinVar PMID:25741868
- Cacna1a (calcium channel, voltage-dependent, P/Q type, alpha 1A subunit): ISO from ClinVar PMID:10371528
- Cacna1c (calcium channel, voltage-dependent, L type, alpha 1C subunit): ISO from ClinVar PMID:25741868
- Cacna1e (calcium channel, voltage-dependent, R type, alpha 1E subunit): ISO from ClinVar PMID:17660294
- Cacna1g (calcium channel, voltage-dependent, T type, alpha 1G subunit): ISO from ClinVar PMID:25741868
- Cacna2d1 (calcium channel, voltage-dependent, alpha2/delta subunit 1): ISO from ClinVar PMID:25741868
- Ccdc88c (coiled-coil domain containing 88C): ISO from ClinVar PMID:25741868
- Cdkl5 (cyclin dependent kinase like 5): ISO from ClinVar PMID:25741868
- Cep290 (centrosomal protein 290): ISO from ClinVar PMID:25741868
- Cep85l (centrosomal protein 85-like): ISO from ClinVar PMID:25741868
- Cfl1 (cofilin 1, non-muscle): ISO PMID:24994451
- Cic (capicua transcriptional repressor): ISO from ClinVar PMID:25741868
- Cltc (clathrin heavy chain): ISO from ClinVar PMID:25741868
- Col4a1 (collagen, type IV, alpha 1): ISO from ClinVar PMID:29801666
- Crh (corticotropin releasing hormone): ISO from CTD PMID:11341487
- Cyfip2 (cytoplasmic FMR1 interacting protein 2): ISO from ClinVar PMID:21107423
- Dync1h1 (dynein cytoplasmic 1 heavy chain 1): ISO from ClinVar PMID:18466635
- Eef1a2 (eukaryotic translation elongation factor 1 alpha 2): ISO from ClinVar PMID:25741868
- Efhc1 (EF-hand domain (C-terminal) containing 1): ISO from ClinVar PMID:28492532
- Fgfr3 (fibroblast growth factor receptor 3): ISO from ClinVar PMID:10215410
- Foxg1 (forkhead box G1): ISO from ClinVar PMID:28492532
- Gabbr2 (gamma-aminobutyric acid type B receptor subunit 2): ISO from ClinVar PMID:25741868
- Gad1 (glutamate decarboxylase 1): ISO from ClinVar PMID:22662185
- Gfer (growth factor, augmenter of liver regeneration): ISO from ClinVar PMID:25741868
- Gldc (glycine decarboxylase): ISO from ClinVar PMID:10873393
- Gria3 (glutamate receptor, ionotropic, AMPA3 (alpha 3)): ISO from ClinVar PMID:25741868
- Hbb-b1 (hemoglobin, beta adult major chain): ISO from ClinVar PMID:15181845
- Hcfc1 (host cell factor C1): ISO from ClinVar PMID:28492532
- Hsd17b4 (hydroxysteroid (17-beta) dehydrogenase 4): ISO from CTD PMID:16919904
- Kcnj1 (potassium inwardly-rectifying channel, subfamily J, member 1): ISO from ClinVar PMID:10611379
- Kif1a (kinesin family member 1A): ISO from ClinVar PMID:25741868
- Kif2a (kinesin family member 2A): ISO from ClinVar PMID:25741868
- Mc2r (melanocortin 2 receptor): ISO PMID:19024088
- Mtor (mechanistic target of rapamycin kinase): ISO from ClinVar PMID:25741868
- Nars1 (asparaginyl-tRNA synthetase 1): ISO from ClinVar PMID:25741868
- Ndufaf8 (NADH:ubiquinone oxidoreductase complex assembly factor 8): ISO from ClinVar PMID:25741868
- Nprl3 (nitrogen permease regulator-like 3): ISO from ClinVar PMID:25741868
- Otx2 (orthodenticle homeobox 2): ISO from ClinVar PMID:22715480
- Pafah1b1 (platelet-activating factor acetylhydrolase, isoform 1b, subunit 1): ISO from ClinVar PMID:11115846
- Pigo (phosphatidylinositol glycan anchor biosynthesis, class O): ISO from ClinVar PMID:25741868
- Pik3ap1 (phosphoinositide-3-kinase adaptor protein 1): ISO from ClinVar PMID:17576681
- Pik3ca (phosphatidylinositol-4,5-bisphosphate 3-kinase catalytic subunit alpha): ISO from ClinVar PMID:22209294
- Pomc (pro-opiomelanocortin-alpha): ISO from CTD PMID:10908253
- Ranbp2 (RAN binding protein 2): ISO from ClinVar PMID:28492532
- Recql4 (RecQ protein-like 4): ISO from ClinVar PMID:12734318
- Rft1 (RFT1 homolog): ISO from ClinVar PMID:25741868
- Sart3 (squamous cell carcinoma antigen recognized by T cells 3): ISO from ClinVar PMID:37296101
- Scn2a (sodium channel, voltage-gated, type II, alpha): ISO from ClinVar PMID:18414213
- Scn3a (sodium channel, voltage-gated, type III, alpha): ISO from ClinVar PMID:25741868
- Slc35a2 (solute carrier family 35 (UDP-galactose transporter), member A2): ISO from ClinVar PMID:25741868
- Sptan1 (spectrin alpha, non-erythrocytic 1): ISO from ClinVar PMID:25741868
- Stx7 (syntaxin 7): ISO from ClinVar PMID:26395554
- Stxbp1 (syntaxin binding protein 1): ISO from ClinVar PMID:18414213; ISO PMID:23409955
- Tbc1d24 (TBC1 domain family, member 24): ISO from ClinVar PMID:25741868
- Tra2b (transformer 2 beta): ISO from ClinVar PMID:25741868
- Trappc4 (trafficking protein particle complex 4): ISO from ClinVar PMID:25741868
- Tsc1 (TSC complex subunit 1): ISO from CTD PMID:18345974; ISO from ClinVar PMID:25741868
- Tsc2 (TSC complex subunit 2): ISO from ClinVar PMID:10735580; ISO from CTD PMID:18345974
- Ugp2 (UDP-glucose pyrophosphorylase 2): ISO from ClinVar PMID:25741868
- Upb1 (ureidopropionase, beta): ISO from CTD PMID:18853477
- Vars2 (valyl-tRNA synthetase 2, mitochondrial): ISO from ClinVar PMID:25741868
- Wdr45 (WD repeat domain 45): ISO from ClinVar PMID:28554332
- Wwox (WW domain-containing oxidoreductase): ISO from ClinVar PMID:16199547; ISO from ClinVar PMID:25741868
- Zbtb47 (zinc finger and BTB domain containing 47): ISO from ClinVar PMID:25741868

Genes annotated directly: ISO from ClinVar (16):
Kcna1, Htr2c, Afg2b, Zfp292, Hivep2, Chd8, Pgap2, Irf2bpl, Plcb1, Auts2, Ralgapa1, Mast4, Unc13a, Zbtb18, Dlg3, Mbd5

Further genes annotated to more specific terms (5):
- Fzd4 (frizzled class receptor 4)
- Ndp (Norrie disease (pseudoglioma) (human))
- Igf1 (insulin-like growth factor 1)
- Tspan12 (tetraspanin 12)
- Znhit3 (zinc finger, HIT type 3)
